GOBP_REGULATION_OF_GLYCOGEN_CATABOLIC_PROCESS
Homo sapiens, MSigDB 2026.2.Hs, GO biological process

regulation of glycogen catabolic process

Exact source: GO:0005981

Members (6):
ADCY10 INS PHKA1 PHKG2 PPP1CA PPP1R3B
